# negative regulation of cell cycle (GO:0045786)

Organism: Drosophila melanogaster
Source: FlyEnrichr library GO Biological Process 2018
Set type: genes annotated to a Gene Ontology biological process

Genes (11):
CG14020, CG6345, dap, mnb, Mnn1, Myt1, pum, RecQ5, stg, Syx5, Wee1
